NCIH1373
Homo sapiens, Harmonizome dataset CCLE Cell Line Gene CNV Profiles

Set type: cell line
Association: gene-cell line associations by copy number variation of gene across cell lines
Measurement: copy number variation by microarray

High copy number (460):
NSUN2 AFF2 COPS4 PLAC8 IBSP DMP1 DSPP MIR5705 SPARCL1 HSD17B13 NUDT9 HSD17B11 KLHL8 H2AZ1 DDIT4L LOC256880 EMCN HSP90AB3P GABRG1 SEC31A HPSE COQ2 THAP9 THAP9-AS1 GPAT3
LIN54 SCD5 MIR575 LINC00575 ENOPH1 HNRNPDL HNRNPD TMEM150C BMP3 PRKG2 FGF5 PDS5A LOC401127 LIAS SMIM14 UGDH RPL9 UGDH-AS1 NKX6-1 PKD2 ABCG2 MIR4451 LOC100506746 C4orf36 WDFY3-AS2
LINC01216 DNAJB14 MTTP LAMTOR3 DAPP1 TRMT10A ADH7 C4orf17 ARAP2 DTHD1 SPP1 LIMCH1 MIR4801 SMARCAD1 PYURF PIGY HERC5 HERC6 HPGDS GABRA2 PRDM8 ATOH1 NAA11 HELQ MRPS18C
ABRAXAS1 ADH5 NWD2 UCHL1 PTTG2 CDS1 TIGD2 TMEM156 WDR19 KLHL5 MIR574 RFC1 FAM114A1 KLB PPM1K RAP1GDS1 PGCKA1 PDLIM5 MRPL1 SLC10A6 WDFY3 PTPN13 ADH1B ADH1A PCNAP1
ADH6 ZC3H12B FRMD8P1 LAS1L GPRIN3 ADH1C GK2 LINC00989 PCAT4 LINC01094 ANXA3 RNF41 RELL1 AFF1 CFAP299 LOC344967 FAM13A-AS1 MIR3684 EIF4E METAP1 HERC3 NAP1L5 TBC1D1 KLF3-AS1 KLF3
TLR1 TLR6 TLR10 UBE2K PGM2 STPG2 PAQR3 SOWAHB STBD1 MIR4450 MSI2 CNOT6L PDHA2 ADH4 LOC100507053 ANTXR2 EDA2R EFNB1 FAM13A HKDC1 CHRNA9 RHOH MIR4802 NSUN7 RBM47
N4BP2 APBB2 CCDC158 CCNI SEPTIN11 CXCL13 CCNG2 TSPAN5 MIR548G HEPH ZC4H2 MIR223 STARD8 YIPF6 BMP2K BMPR1B SHROOM3 NUP54 SCARB2 FAM47E-STBD1 FAM47E ART3 CXCL2 THAP6 RCHY1
LOC441025 VSIG4 PPBPP2 CXCL3 USO1 CXCL11 CXCL10 CXCL9 CDKL2 G3BP2 SDAD1 NAAA PARM1 ODAPH MECOM AR CXCL1 PF4V1 PPBP CXCL5 PF4 OPHN1 EPGN CXCL8 COX18
LOC728040 SNCA AFM SNCA-AS1 PPEF2 BTC CXCL6 MSN UGT2B15 AFP ALB TMPRSS11E EREG RASGEF1B ANKRD17 AREG RASSF6 UNC5C GSTA2 NPFFR2 SESTD1 MMRN1 MIR2114 MAMLD1 CTNND2
HDC SLC27A2 MIR509-1 MIR509-3 MIR509-2 MTHFD2L DCAF13P3 AP4E1 EOLA1-DT IDS GRID2 MIR514B EOLA2-DT TMLHE WHRN ATP6V1G1 ADAMTS3 GABPB1-IT1 GABPB1-AS1 MIR4712 GABPB1 YTHDC1 MTM1 GLDN TMEM268
MIR4713 TIPE3 CYP19A1 KIF12 AMBP SLC31A2 ZNF618 FKBP15 EOLA2 AKNA MAGEA11 ZFP37 EOLA1 CLIC2 RAB39B MIR455 CLCN4 TNFSF8 MIR4798 USP8 PRB2 MTMR1 TMEM185A HDHD3 POLE3
ALAD BSPRY RGS3 C9orf43 LOC100505478 RNF183 PRPF4 WDR31 ORM2 SPPL2A PIK3C2G TRPM7 CDC26 SLC31A1 GRPEL1 FLJ36777 CFAP184 LOC100129931 TADA2B MIR4454 HTRA3 TBC1D14 ARHGAP24 COL27A1 TNFSF15
SLC46A2 AFAP1-AS1 AFAP1 USP50 CD99L2 HMGB3 MIR4330 PSAPL1 SH3TC1 GPR78 ACOX3 TRMT44 HMX1 LOC650293 FAM225A FAM225B VMA21 GPR50 PRRG3 FATE1 CNGA2 MIR452 MAGEA4 GABRE MIR105-2
MIR105-1 MIR767 MAGEA5P ABLIM2 INIP CCNQ DUSP9 SLC6A8 PNCK CPZ VBP1 NLGN1 MAGEA8 SNX30 KIAA1958 MIR4274 MAGEA3 MAGEA12 MAGEA10 CSAG1 MAGEA6 CETN2 LOC100533997 PNMA5 PNMA3
BGN OPN1MW2 OPN1MW SSR4 IDH3G SRPK3 PLXNB3 BCAP31 ABCD1 PDZD4 L1CAM KIAA0232 GABRQ NSDHL MIR3202-1 MIR3202-2 TMEM187 HCFC1 NAA10 RENBP ATP2B3 IRAK1 MIR718 USP17L30 USP17L21
USP17L19 USP17L20 USP17L18 USP17L28 USP17L6P USP17L22 USP17L25 USP17L5 USP17L15 USP17L13 USP17L26 USP17L9P USP17L17 USP17L12 USP17L11 USP17L24 USP17L29 USP17L10 USP17L27 OPN1LW TEX28 TKTL1 PASD1 AVPR2 MID1
GABRA3 HAUS7 MAGEA1 ZNF275 ZFP92 ARHGAP4 MECP2 BRCC3 MTCP1 CMC4 FUNDC2 FMR1NB FMR1 FMR1-AS1 FAM3A ZNF883 RBM41 TREX2 SORCS2 ZNF185 SNORA70 RPL10 CSMD2-AS1 HMGB4 TMSB15B
C1orf94 G6PD IKBKG NUP62CL DNAAF6 DNASE1L1 TAFAZZIN ATP6AP1 GDI1 FAM50A SMIM9 F8 MIR514A1 GRAP SLC10A3 UBL4A CTAG2 LAGE3 PLXNA3 EMD MIR510 FLNA DEFB131A TRIM62 AK2
AZIN2 MIR3605 MIR548I4 MIR664B DKC1 SNORA36A SNORA56 GAB3 C1orf216 CLSPN

Low copy number (463):
CFAP47, MIR548F5, TMEM47, MAGEB16, ODAD2, FAM47B, RPS3A, TACC1, UFD1, C22orf39, MRPL40, CLDN5, LINC00895, KLHL22, DGCR6L, MIR1286, GARIN6, RTN4R, GP1BB, SEPT5-GP1BB, SEPTIN5, LINC01619, NHEJ1, VEPH1, FAM47A,
DGCR6, ZSCAN18, MEPE, DYM, TSSK2, ESS2, ZNF74, DGCR11, TBX1, GRAMD1C, SRPX, AKAP4, AKR1C6P, LANCL3, NXPH1, ZNF280D, TYR, MIR4761, GSC2, SCARF2, DHRS4, DGCR5, ANKS1B, NKAIN3, SDK2,
ERCC8, CARMIL1, EPHA6, GMDS-DT, PEX26, TUBA8, TEX9, MNS1, SMIM2-IT1, ADGRB3, LTA4H, LINC00926, ANKRD62P1-PARP4P3, BANF2, RRBP1, CCT8L2, NRAD1, DGCR2, FAM216B, VWA8-AS1, AKAP11, HTR2C, KCTD4, GTF2F2, SNORA31,
TPT1, NUFIP1, LINC00330, TSC22D1-AS1, SLC25A30, COG3, TPT1-AS1, MIR648, FLJ41941, SERP2, TSC22D1, SIAH3, LOC145783, CECR2, ATP6V1E1, DNAJC15, COMT, LACC1, MED15, SERPIND1, CBY2, HSFY1P1, TJP2, POM121L4P, RSU1,
TNFSF11, STMND1, MIR3198-1, FGF14, GPALPP1, MICAL3, PI4KAP1, TMEM191B, RIMBP3, LINC00563, HDHD5-AS1, TMEM121B, CECR3, RUBCNL, ZC3H13, CPB2, CPB2-AS1, MIR185, CCDC122, CDC45, SNAP29, CHN2, TPTEP1, TMEM191A, BID,
ADA2, IL17RA, HDHD5, VWA8, LINC00896, LOC284865, ZDHHC8, LOC388849, RANBP1, TRMT2A, MIR3618, TXNRD2, CECR7, ERICH6B, SEPTIN14P20, TCF12, BCL2L13, LCP1, MIR1306, ESD, SLC25A1, RNU6-66P, USP18, PRODH, RPH3AL,
HIRA, GAB4, DGCR8, CGNL1, TMEM51, KCNH5, ARVCF, TANGO2, USP32P1, CLMN, FAM110A, FKBP1A, RAD21L1, SIRPD, SDCBP2, FKBP1A-SDCBP2, SDCBP2-AS1, NSFL1C, SIRPB2, LOC100289473, CLTCL1, HTR2A, BCRP2, SIRPA, TCF15,
LRCH1, SRXN1, TMEM74B, SNPH, PSMF1, SIRPG, MYLK2, TPX2, CSNK2A1, RTL10, GNB1L, USH2A, PCDH9-AS3, SLC52A3, C20orf202, OR7E156P, ID1, MIR3193, COX4I2, BCL2L1, HM13-AS1, DUSP15, HCK, FOXS1, NRSN2,
FAM227B, MCTS2, LINC00028, GGT3P, CCM2L, HM13, SCRT2, XKR3, COMMD7, TRIB3, RBCK1, PCDH9-AS2, DEFB125, TM9SF4, TBC1D20, MYO5B, C20orf96, ZCCHC3, DEFB132, DEFB129, DEFB128, POFUT1, TSPYL3, PLAGL2, DEFB124,
REM1, SOX12, DEFB123, XKR7, ANGPT4, PDRG1, TTLL9, DEFB126, DEFB119, PI4KA, MAPRE1, DEFB122, DEFB121, RUMY4, PPIAL4G, ANKRD20A12P, C20orf203, CAMTA1, ENOX1, DEFB118, DGKH, BPIFB2, RSPO4, BPIFA2, BPIFA4P,
BPIFB6, BPIFB3, MIR548O2, BPIFA1, BPIFB1, KIF3B, ASXL1, LOC149950, MC3R, MYT1L, DNMT3B, CDH13, ROMO1, NFS1, DEFB116, DEFB115, FAM209A, RTF2, FAM209B, GCNT7, MIMS2, CSTF1, CASS4, AURKA, SNTA1,
SUMO1P1, NORAD, SUN5, RBM39, BPIFA3, DEFB127, RBM12, BPIFB4, C20orf173, CDK5RAP1, ZNF217, ZNF341, PXMP4, SCAND1, SALL4, TFAP2C, CPNE1, CBLN4, PFDN4, SPAG4, CEP250, ERGIC3, CHMP4B, SPO11, ZFP64,
MTRNR2L3, ATP10A, PHF20, NOL4L, NECAB3, E2F1, C20orf144, ACTL10, GDF5, SACK1C, LINC01088, EIF2S2, CNBD2, CBFA2T2, MIR4755, RALY, RBM38, MIR4325, FRAS1, MMP24, AAR2, EPB41L1, ASIP, EIF6, AHCY,
MIR3194, CIMIP1, MAP1LC3A, MIR644A, DYNLRB1, TP53INP2, PIGU, DPM1, MOCS3, MIR645, KCNG1, BCAS4, RIPOR3, PARD6B, CTCFL, SV2C, BMP7, SPATA2, RAE1, TRERNA1, NCOA6, CEBPB, UBE2V1, PEDS1-UBE2V1, PEDS1,
UQCC1, HELZ2, TRPC4AP, PROCR, EDEM2, ZBP1, GSS, MIR499A, MIR499B, MYH7B, HMGB3P1, ACSS2, ITCH, DOK5, CYP24A1, RNF114, PTK6, FNDC11, SRMS, PPP4R1L, SOX18, TCEA2, LKAAEAR1, RGS19, ADNP,
MIR4532, MIR941-3, MIR941-1, MIR941-2, MIR941-4, TPD52L2, ABHD16B, C20orf204, ZNF512B, UCKL1-AS1, MIR1914, PRPF6, SAMD10, UCKL1, MIR647, PMEPA1, PCK1, SNORD12, SNORD12B, SNORD12C, ZFAS1, KRT16P2, PPDPF, FER1L4, SLC9A8,
ARFGEF2, GNAS, GNAS-AS1, MIR298, MIR296, NPBWR2, OPRL1, MLLT10P1, ZNFX1, KCNB1, LOC100506384, ATP9A, STMN3, DDX27, ZFP14, TNFRSF6B, EEF1A2, EPSTI1, SLC25A18, MYL9, STX16-NPEPL1, NPEPL1, STX16, RAB5IF, SLA2,
TGIF2, TGIF2-RAB5IF, RAB22A, LINC00494, ZGPAT, SLC2A4RG, LIME1, DNAJC5, MIR4758, DAZ2, MIR4533, DSN1, COL20A1, KCNQ2, NELFCD, CHRNA4, CSE1L, B4GALT5, ARFGAP1, MIR4326, FLJ16779, MIR124-3, BIRC7, MIR3196, YTHDF1,
NKAIN4, FAM217B, PPP1R3D, SYCP2, RGS6, APCDD1L, RPS21, CABLES2, RBBP8NL, ARFRP1, LINC01056, LINC00029, MIR1257
